Set: Granulocyte Count
Species: Homo sapiens
Database: Harmonizome dataset DisGeNET Gene-Phenotype Associations
Link: https://www.disgenet.org/browser/0/1/0/C0857490
Set type: phenotype
Association: gene-phenotype associations curated from genetic association studies
Measurement: genetic association by data aggregation from genome-wide association and other genetic association studies

Genes (89):
- ACKR1 (atypical chemokine receptor 1 (Duffy blood group))
- ACKR2 (atypical chemokine receptor 2)
- ACVR1B (activin A receptor type 1B)
- AHI1 (Abelson helper integration site 1)
- ARHGAP23 (Rho GTPase activating protein 23)
- ARK2N (arkadia (RNF111) N-terminal like PKA signaling regulator 2N)
- ATXN1 (ataxin 1)
- ATXN2 (ataxin 2)
- AZIN1 (antizyme inhibitor 1)
- BCL2L13 (BCL2 like 13)
- C11orf65 (chromosome 11 open reading frame 65)
- CA11 (carbonic anhydrase 11 (inactive))
- CCDC125 (coiled-coil domain containing 125)
- CD300LF (CD300 molecule like family member f)
- CDK6 (cyclin dependent kinase 6)
- CHD7 (chromodomain helicase DNA binding protein 7)
- CHSY1 (chondroitin sulfate synthase 1)
- CNN2 (calponin 2)
- COQ8A (coenzyme Q8A)
- CREB5 (cAMP responsive element binding protein 5)
- CSF3 (colony stimulating factor 3)
- CSF3R (colony stimulating factor 3 receptor)
- CXCR2 (C-X-C motif chemokine receptor 2)
- DNMT1 (DNA methyltransferase 1)
- DOCK8 (dedicator of cytokinesis 8)
- EHD4 (EH domain containing 4)
- EML6 (EMAP like 6)
- ETS1 (ETS proto-oncogene 1, transcription factor)
- EXOC3L2 (exocyst complex component 3 like 2)
- FADS1 (fatty acid desaturase 1)
- FADS2 (fatty acid desaturase 2)
- FLT3 (fms related receptor tyrosine kinase 3)
- GC (GC vitamin D binding protein)
- GCKR (glucokinase regulator)
- GFI1B (growth factor independent 1B transcriptional repressor)
- GLCCI1 (glucocorticoid induced 1)
- HBS1L (HBS1 like translational GTPase)
- HECTD4 (HECT domain E3 ubiquitin protein ligase 4)
- HLA-A (major histocompatibility complex, class I, A)
- HLA-B (major histocompatibility complex, class I, B)
- HNF4A (hepatocyte nuclear factor 4 alpha)
- IFITM2 (interferon induced transmembrane protein 2)
- IRF8 (interferon regulatory factor 8)
- JAML (junction adhesion molecule like)
- JMJD1C (jumonji domain containing 1C)
- KRABD1 (KRAB domain containing 1)
- LEPR (leptin receptor)
- MAML1 (mastermind like transcriptional coactivator 1)
- MAPK4 (mitogen-activated protein kinase 4)
- MARCHF7 (membrane associated ring-CH-type finger 7)
- MARK4 (microtubule affinity regulating kinase 4)
- MAST2 (microtubule associated serine/threonine kinase 2)
- MPO (myeloperoxidase)
- MYO1G (myosin IG)
- NAA38 (N-alpha-acetyltransferase 38, NatC auxiliary subunit)
- NDFIP1 (Nedd4 family interacting protein 1)
- NLRP3 (NLR family pyrin domain containing 3)
- NOSTRIN (nitric oxide synthase trafficking)
- NOXRED1 (NADP dependent oxidoreductase domain containing 1)
- NPC1 (NPC intracellular cholesterol transporter 1)
- PCGF3 (polycomb group ring finger 3)
- PIGL (phosphatidylinositol glycan anchor biosynthesis class L)
- PLAUR (plasminogen activator, urokinase receptor)
- PNKD (PNKD metallo-beta-lactamase domain containing)
- PRTFDC1 (phosphoribosyl transferase domain containing 1)
- PTPN22 (protein tyrosine phosphatase non-receptor type 22)
- RAB37 (RAB37, member RAS oncogene family)
- RAD51B (RAD51 paralog B)
- RASA2 (RAS p21 protein activator 2)
- RBPMS (RNA binding protein, mRNA processing factor)
- RCBTB1 (RCC1 and BTB domain containing protein 1)
- S1PR2 (sphingosine-1-phosphate receptor 2)
- SCD5 (stearoyl-CoA desaturase 5)
- SH2B3 (SH2B adaptor protein 3)
- SLC12A7 (solute carrier family 12 member 7)
- SLC22A4 (solute carrier family 22 member 4)
- SLC25A24 (solute carrier family 25 member 24)
- SPC25 (SPC25 component of NDC80 kinetochore complex)
- TADA2B (transcriptional adaptor 2B)
- TBC1D8 (TBC1 domain family member 8)
- THADA (THADA armadillo repeat containing)
- TNFRSF10C (TNF receptor superfamily member 10c)
- TNS3 (tensin 3)
- TRAP1 (TNF receptor associated protein 1)
- USP50 (ubiquitin specific peptidase 50)
- USP8 (ubiquitin specific peptidase 8)
- VMP1 (vacuole membrane protein 1)
- ZBTB16 (zinc finger and BTB domain containing 16)
- ZMIZ1 (zinc finger MIZ-type containing 1)
